Pitt-Rogers-Danks Syndrome
Homo sapiens, DisGeNET, curated associations

UMLS: C0796117
Class: Disease or Syndrome

Associated genes (8):
- NSD2 (nuclear receptor binding SET domain protein 2): score 0.50; CTD; 1 papers
- FGFRL1 (fibroblast growth factor receptor like 1): score 0.50; CTD; 0 papers
- CTBP1 (C-terminal binding protein 1): score 0.30; CTD; 0 papers
- LETM1 (leucine zipper and EF-hand containing transmembrane protein 1): score 0.30; CTD; 1 papers
- MSX1 (msh homeobox 1): score 0.30; CTD; 1 papers
- WHCR (Wolf-Hirschhorn syndrome): score 0.30; CTD; 0 papers
- CPLX1 (complexin 1): score 0.30; CTD; 0 papers
- WTRS: score 0.30; CTD; 1 papers
